Organism: Bos taurus
Source: Gene Ontology annotations
Aspect: molecular function
Evidence codes: IBA biological aspect of ancestor; IEA electronic annotation

Genes annotated directly (3):
- TACR2: enables, IEA
- TACR3: enables, IEA; IBA
- TACR1: enables, IEA

GO term: tachykinin receptor activity
Combining with a tachykinin neuropeptide and transmitting the signal across the membrane by activating an associated G-protein.
Identifier: GO:0004995
Parent terms: is a neuropeptide receptor activity
Child terms with annotated genes: substance P receptor activity (1); substance K receptor activity (1); neuromedin K receptor activity (1)
